Organism: Canis lupus familiaris
Source: Gene Ontology annotations
Aspect: biological process
Evidence codes: IEA electronic annotation

Genes annotated directly (1):
- FFAR4 (free fatty acid receptor 4): involved in, IEA

GO term: positive regulation of glucagon secretion
Any process that activates or increases the frequency, rate or extent of the regulated release of glucagon.
Identifier: GO:0070094
Synonyms: up regulation of glucagon secretion; up-regulation of glucagon secretion; upregulation of glucagon secretion
Parent terms: is a regulation of glucagon secretion; is a positive regulation of peptide hormone secretion
Regulates: positively regulates glucagon secretion
